meiotic nuclear membrane disassembly
Drosophila melanogaster, Gene Ontology annotations

The cell cycle process in which the controlled breakdown of the nuclear membranes during meiotic cell division occurs.

Identifier: GO:0051078
Parent terms: is a nuclear membrane disassembly; is a meiotic cell cycle process
Aspect: biological process
Evidence codes: IMP mutant phenotype

Genes annotated directly (2):
- pelo (pelota): involved in, IMP PMID:7588080
- twe (twine): involved in, IMP PMID:18052611
